Transcription factor: ZNF676 (zinc finger protein 676)
Species: Homo sapiens
Database: ChEA3 tissue library, liver
Content: genes co-expressed with the factor in samples of this tissue

Co-expressed genes (300):
ZNF208, BNIP3P30, EEF1A1P15, RP11-147K6.2, RP11-126D17.1, RP11-538P18.1, RPS15AP9, FTH1P5, RP6-29D12.3, GDF6, WNT2B, RP11-214N15.5, RPS23P7, VN1R85P, FAT3, RPL7P5, RPL36AP6, RP11-313E4.1, PLEKHG4B, RPS4XP17, RP11-272G22.2, AC099535.4, SEPTIN7P8, RPSAP28, PRTG,
SAR1AP1, AC068137.13, RPS4XP21, RP11-344H11.5, RP11-369G6.2, FREM2, PGAM1P9, TGIF2LX, EEF1A1P17, RP11-343B5.1, COX5BP1, AC009413.2, TPM1, PPP4R3C, CCDC40, RP11-204K16.1, CTB-85P21.1, RPL30P14, EEF1A1P12, AC092013.1, CFTR, RPL4P3, SFRP2, TGIF2LY, KRT8P4,
RP11-416L21.2, RP11-93M12.1, AC006445.6, EEF1A1P7, RP11-229A12.2, EEF1A1P10, ELAVL2, DCAF4L2, RPS8P6, RP11-697N18.1, PAICSP2, EFL1P2, MYL6P2, EEF1A1P16, MTRNR2L13, VDAC1P10, RBMY2FP, RP11-3L10.2, FRG2JP, RPL4P4, LRP1B, VDAC1P3, RP11-305L7.5, AC108039.1, UNC5C,
RPSAP31, RPL34P33, ZNF679, RP11-560G2.2, SLIT2, RBM20, PTP4A1P2, CTD-2538A21.1, MEIS2, DCDC2, RP11-388B24.4, RERG, SUCLA2P3, AF131215.1, CRYGGP, AC079305.5, SOX11, RPS19P1, AC092573.2, SCTR, B3GALT2, PCDH7, SHC1P1, RP11-87O11.1, ZNF735,
CDV3P1, OR12D1, SRSF1P1, MAGEC3, RP11-44N17.2, RPS3AP22, TLL1, MAGEC2, NPM1P43, RP11-361A23.3, RP11-613H2.2, MTND2P20, GRP, FTH1P2, RP11-307I14.2, GABBR1, MMP11, BTF3P7, GPR158, RP11-323K10.1, DNM1, RP11-452K20.1, WASF1, PGAM1P2, HNRNPH1P2,
WWP1P1, RAD23BP2, TGFB2, NEO1, MAGEC1, RPL10P1, CTD-2269E23.3, TBC1D3P1, FAM8A2P, VN1R87P, CCT4P1, DCAF8L2, RPL17P20, MTND4P1, OR2H2, RP11-797H7.1, C2orf69P1, AP000619.6, RP11-402P6.15, CLVS2, RBMY1HP, RIMS2, PAX2, OR56A1, PLEKHH2,
RP11-543B16.2, RP3-486I3.4, OR52Q1P, HCN4, RP11-359P18.6, RP11-52I18.1, RPSAP11, SIX6, EEF1B2P2, GS1-590J6.2, OR56A3, SLC25A15P4, COL24A1, PES1P1, RPL17P25, EEF1A1P29, EDAR, NTRK2, LIN28A, OR52E5, RBMY1E, UBE2WP1, COP1P1, ZNF43, MEGF10,
PCDH9, RP11-3L10.3, EDNRA, AP000859.4, CHODL, AP000362.1, RP11-30K9.7, CTD-2122P11.1, OR8K3, COL10A1, AC125634.1, RBMY2CP, RBMY2DP, RAB3IP, TBCAP2, ZNF257, OR8B9P, RP3-344J20.1, MTRNR2L4, SSX2B, OGT, KLRF2, ANKRD45, RP11-215P8.1, GTF2F2P1,
MUC15, RPL17P51, SOD2P1, TPTE, MAML2, SPSB4, RP11-178C3.7, RP11-402P6.9, PMEPA1, AQP1, PTPRD, COX7B2, ERVV-1, WI2-2118C23.2, RP11-1217F2.22, RIOK3P1, RP11-388K12.3, SEMA5A, OR2H5P, ZNF732, VN1R21P, XAGE5, MYRF, TMTC2, NXPH2,
FRG1FP, SLC3A1, CYP4F44P, DYNC2H1, FAT2, CYCSP48, APP, AC114755.4, IGKV2D-10, SCGN, DPPA3P3, OR12D2, RPL24P4, EPHA4, CTD-2134P3.2, RP11-359P18.5, CNN2P10, OR10Q1, SNAP25, RBMY1F, RBMY2BP, CYP7A1, RP11-402P6.12, DSCR4, TPPP3,
TJP1, ZFP62, RP11-296A18.5, DCLK3, SPEF2, LINC03043, CHIC1, RANBP17, IRX1, RPS4XP10, SAGE3P, RBMY1A3P, RASAL2, PREPL, BBS1, MTND4P28, USP24P1, PCDHAC2, TMEM132A, RP11-51O6.1, VSX2, FRAS1, PADI3, KCNH3, ZBTB37,
FEN1P1, SNX6P1, CU104787.1, HIP1, C1QL4, RBMY1A1, MXRA5, RARRES2P6, LRRC37A4P, RP11-373A6.1, OR52M2P, RP11-131M6.3, GAPDHP49, PMPCAP1, RP11-23F23.3, BAGE2, ITIH5, PPP1R2P10, AC009517.2, FAM133A, PRPS1L1, TBPL2, BMP5, PHLDB1, ZNF84
